# PMC9213768-mmc2.xlsx-Up- And Down-regulated genes-Donor 2

Organism: Homo sapiens
Source: Enrichr library Rummagene signatures
Set type: gene sets mined from supplementary tables of open-access papers
Resource: https://rummagene.com/

Labelled up (1133):
A2M, ABCA8, ABI3, ABLIM3, ACADL, ACKR3, ACMSD, ACOT9, ACSM1, ACSM3, ACTA1, ACTA2, ADAM12, ADAM19, ADAM33, ADAMDEC1, ADAMTS1, ADAMTS10, ADAMTS12, ADAMTS14, ADAMTS6, ADAMTS9, ADAMTSL4, ADAT2, ADCY7,
ADGRA2, ADGRE2, ADGRE5, ADGRF5, ADGRG2, ADGRL4, ADM2, AEBP1, AFAP1, AFAP1L1, AHNAK, AIF1, AJAP1, AK4, AK4P3, AK5, AKAP12, ALDH1B1, ALDH1L2, ALKAL2, ALOX5AP, ALPK2, AMIGO2, AMOTL2, AMTN,
AMY1A, AMY1B, AMY1C, AMY2A, AMY2B, ANGPTL4, ANK2, ANKRD1, ANLN, ANO1, ANPEP, ANTXR1, ANTXR2, ANXA2, ANXA2P2, ANXA3, AOC3, APBA2, APCDD1, APLNR, APOC1, APOH, AQP12A, AQP12B, AQP8,
AR, ARHGAP11A, ARHGAP20, ARHGAP23, ARHGAP28, ARHGAP31, ARHGAP9, ARHGDIB, ARHGEF17, ARHGEF2, ARRDC4, ARSI, ASAP2, ASF1B, ASPM, ASPN, ATAD2, ATAD5, ATP10A, AURKA, AURKB, AXL, B4GALNT2, BAAT, BASP1,
BCAT1, BCL2, BCL2L12, BCL6B, BGN, BICC1, BIN2, BIRC5, BMPR1B, BNC2, BRCA2, BRIP1, BUB1, C1QA, C1QB, C1QC, C3AR1, C6, CALD1, CALHM2, CALHM5, CALU, CAP2, CAPN6, CASS4,
CAV1, CAVIN1, CBS, CBX2, CCBE1, CCDC102A, CCDC14, CCDC141, CCDC9B, CCL11, CCL13, CCL2, CCL22, CCL8, CCN1, CCN2, CCN4, CCNA2, CCNB1, CCNB2, CCND1, CCNJL, CCR5, CD101, CD180,
CD1D, CD207, CD209, CD226, CD248, CD34, CD38, CD4, CD5, CD52, CD53, CD84, CD86, CD93, CDC20, CDC25A, CDC45, CDC6, CDCA2, CDCA5, CDCA7, CDCA7L, CDCA8, CDH11, CDH13,
CDH2, CDH5, CDH6, CDK1, CDK6, CDKN3, CEACAM21, CEL, CENPE, CENPF, CENPI, CENPK, CENPM, CENPU, CENPW, CEP128, CEP152, CEP170, CEP55, CFAP44, CGAS, CGNL1, CGREF1, CHAF1A, CHEK1,
CHRNA2, CHST15, CHST3, CHSY1, CHSY3, CILP, CIT, CKAP2, CKAP2L, CKMT2, CKS2, CLDN1, CLDN6, CLEC10A, CLEC11A, CLEC14A, CLEC5A, CLEC7A, CLIC4, CLMP, CLPS, CLSPN, CMKLR1, CMKLR2, CNIH3,
CNN1, CNN2, CNN3, CNTN4, CNTNAP2, COL12A1, COL13A1, COL14A1, COL15A1, COL16A1, COL18A1, COL1A1, COL1A2, COL27A1, COL3A1, COL4A1, COL4A2, COL4A4, COL4A5, COL5A1, COL5A2, COL6A3, COL8A1, COL8A2, COMP,
COPZ2, CORO1A, CORO1C, COTL1, CPA1, CPA2, CPAP, CPB1, CPED1, CRCT1, CREB3L1, CREB5, CRH, CRHR2, CRIM1, CRISPLD2, CRYGN, CSF1R, CSF2RA, CSF3R, CSMD2, CSPP1, CSRP2, CST6, CTHRC1,
CTPS1, CTRB1, CTRB2, CTRC, CTSK, CXCL12, CXCL9, CXCR4, CYBB, CYBRD1, CYP2E1, CYP7B1, CYTH3, CYTIP, DAAM2, DACT1, DACT2, DACT3, DBN1, DCBLD2, DCLK1, DDAH1, DDIAS, DDR2, DEPDC1,
DIAPH3, DIO2, DIPK2B, DKK1, DKK2, DKK3, DLC1, DLGAP5, DNAI1, DNMBP, DOCK2, DOCK5, DOK6, DPT, DSCC1, DTL, DYSF, E2F1, EBF1, ECM2, ECSCR, EDN1, EDNRA, EFCAB12, EFEMP1,
EFEMP2, EFNB2, EGF, EGFR, EHD2, ELN, EMILIN1, EMP1, EMP3, ENAH, ENC1, ENG, EPHA3, EPHB1, EPPK1, ERCC6L, ERG, ERP27, ESAM, ESCO2, ESM1, ESPL1, EVC, EVC2, EXO1,
EXT1, EZH2, F13A1, F2R, F2RL2, F2RL3, F3, FAM78A, FAM78B, FANCA, FANCD2, FANCI, FAP, FAT3, FBLIM1, FBLN1, FBLN2, FBLN5, FBN1, FBXL7, FCER1G, FCGR2A, FCGR2B, FCGR2C, FERMT2,
FERMT3, FGD2, FGD5, FGF2, FGF5, FGF7, FGFRL1, FGG, FGL2, FHL3, FIBIN, FILIP1L, FKBP10, FLI1, FLNA, FLNB, FLNC, FLRT2, FLT1, FMNL3, FMO1, FMOD, FN1, FNDC1, FOXD1,
FOXF1, FOXF2, FOXL1, FOXM1, FPR2, FPR3, FRMD6, FRMPD4, FRZB, FSCN1, FSTL1, FZD2, G6PC2, GALM, GAPT, GAS2L3, GAS6, GAS7, GATA4, GATM, GBP1, GBP2, GBP3, GCG, GDF6,
GGH, GIMAP4, GIMAP8, GINS1, GINS4, GIPC3, GJA1, GJA3, GJC1, GLDC, GLI2, GLIPR1, GLP2R, GMFG, GNB4, GNG11, GP2, GPC4, GPNMB, GPR149, GPR160, GPR161, GPR34, GPRC5A, GPX8,
GRB14, GREM2, GRID1, GRIN3A, GSDME, GSTA1, GSTA2, GSTA3, GSTA5, GTSE1, GYPC, GZMA, H1-3, H1-5, H2AC12, H2AC4, H2AC7, H2AC8, H2BC11, H2BC13, H2BC5, H3C13, H3C14, H3C15, H3C2,
H4C1, H4C11, H4C12, H4C13, H4C14, H4C15, H4C16, H4C2, H4C3, H4C4, H4C5, H4C6, H4C8, H4C9, HAND2, HAS2, HASPIN, HBEGF, HCK, HCLS1, HEG1, HEPH, HEYL, HHIP, HIC1,
HJURP, HK1, HLA-DQA1, HLA-DQA2, HLA-DRA, HLX, HMCN1, HMGA2, HMMR, HOXA3, HOXB3, HOXB5, HOXB6, HOXB7, HS3ST3A1, HSPB6, HSPB7, HVCN1, HYCC1, HYI, IFFO2, IFNK, IGF1, IGF2BP3, IGFBP5,
IGSF6, IKZF1, IL17RD, IL18, IL21R, IL2RG, INHBA, INHBE, INSYN2B, IQGAP2, IQGAP3, IRAG1, IRF8, IRX1, ISLR, ISM1, ITGA11, ITGA2, ITGA4, ITGA5, ITGA8, ITGA9, ITGB2, ITGB4, ITGB7,
ITGBL1, ITIH4, ITPRIP, JAKMIP1, JAML, JCAD, KANK4, KCND2, KCNJ15, KCNK2, KCNQ4, KCNQ5, KCTD15, KDR, KIAA1549L, KIAA1755, KIF11, KIF14, KIF15, KIF18A, KIF18B, KIF20A, KIF20B, KIF23, KIF2C,
KIF4A, KIF4B, KIF7, KIFC1, KIRREL1, KISS1, KLB, KLF6, KLHL13, KNL1, KNSTRN, KRT18, KRT19, KRT80, KRT81, KRTAP2-1, KRTAP2-2, KRTAP2-3, KRTAP2-4, LAIR1, LAIR2, LAMA2, LAMA4, LAMB1, LAPTM5,
LATS2, LAYN, LBH, LCP1, LCP2, LDB2, LDHA, LDHB, LEF1, LGALS1, LGI2, LHFPL6, LILRA1, LILRA2, LILRA3, LILRA4, LILRA5, LILRA6, LILRB1, LILRB2, LILRB5, LIMA1, LIMS2, LIPC, LMNB1,
LMOD1, LOX, LOXL3, LPAR1, LPCAT2, LPL, LRATD1, LRP2BP, LRRC17, LRRC25, LRRC32, LRRC36, LRRC59, LRRK1, LRRN1, LRRN4, LSP1, LST1, LTBP1, LTBP2, LUM, LXN, LZTS1, MAB21L4, MACC1,
MAD1L1, MAD2L1, MALT1, MAP3K20, MCAM, MCM10, MCM2, MCM6, MECOM, MEF2C, MELK, MEP1B, MERTK, MEX3A, MFAP2, MFAP4, MFAP5, MGLL, MGP, MICAL2, MKI67, MLIP, MLKL, MMP11, MMP2,
MMRN2, MN1, MPEG1, MRAS, MRC1, MRC2, MRGPRF, MS4A6A, MS4A6E, MS4A7, MSANTD1, MSN, MSRB3, MT1X, MT2A, MTARC1, MTHFD2, MXRA8, MYADM, MYBL2, MYH9, MYL9, MYLK, MYO1F, MYO1G,
MYOCD, MYOF, NAALADL2, NABP1, NCAPG, NCAPG2, NCAPH, NCF2, NCF4, NCKAP1L, NDC80, NEDD9, NEIL3, NEK2, NES, NEXN, NFIB, NHSL2, NIBAN1, NID1, NID2, NKD1, NKX2-3, NKX6-3, NLN,
NLRP3, NOSTRIN, NOTCH4, NOX4, NPAS1, NPPB, NPR3, NPTX1, NR2F1, NR2F2, NRIP2, NRK, NRXN3, NSG2, NT5E, NTF3, NTM, NTNG1, NUF2, NUPR1, ODAM, ODAPH, OLAH, OLFML1, OLFML2A,
OLFML2B, OLFML3, OLR1, OPRM1, OR8D4, ORC1, ORC6, OSBPL1A, OSR1, OXTR, P2RY6, P3H2, P4HA3, PALD1, PALMD, PAMR1, PAPPA2, PARD3B, PARPBP, PBK, PCDH18, PCOLCE, PCSK2, PDCD1LG2, PDE10A,
PDE1A, PDE1B, PDE1C, PDGFB, PDGFC, PDGFD, PDGFRB, PDIA2, PDK1, PDK4, PDLIM3, PDLIM7, PDPN, PDZK1, PDZK1P1, PEA15, PEAK1, PEAR1, PECAM1, PGM2, PHGDH, PHLDB1, PHOSPHO1, PIEZO2, PIF1,
PIK3CG, PIK3R5, PIMREG, PKMYT1, PLA2G2A, PLCB2, PLCE1, PLCXD1, PLD4, PLEK, PLEKHO1, PLK1, PLK4, PLPPR4, PLS3, PLVAP, PLXDC1, PLXDC2, PMP22, PNLIP, PNLIPRP1, PNLIPRP2, PODXL, POLQ, POLR3G,
POPDC1, POPDC3, POSTN, POU6F2, PPFIA4, PPP1R14A, PPP1R18, PPP2R3A, PRAG1, PRC1, PRDM1, PRDM6, PRELP, PRICKLE1, PRKCB, PRKG1, PRLR, PRR16, PRRX1, PRRX2, PRSS1, PRSS2, PRSS3, PRSS3P2, PSAT1,
PSORS1C2, PSRC1, PTGIR, PTGIS, PTGS1, PTPN14, PTPRB, PTPRC, PTPRE, PTPRK, PTX3, PXDC1, PXDN, PYROXD2, QPRT, RAB34, RAB42, RACGAP1, RAD51, RAD51AP1, RAD54L, RAD9B, RAI14, RAMP2, RANBP3L,
RARB, RASA3, RASL12, RBL1, RBM24, RBMS2, RBMS3, RBPJL, RCAN1, REG1A, REG1B, REG3G, RERG, REST, RFLNB, RFTN1, RFTN2, RGS10, RGS4, RHOJ, RNASE6, RND3, ROBO4, RP1L1, RPGRIP1L,
RPL11, RPL36A, RPL36AL, RRM2, RSU1, RUNX1, RUNX2, RUNX3, S100A16, S100A4, S100Z, S1PR1, S1PR3, SACK1D, SACS, SAMD14, SAMSN1, SASH3, SCARA3, SCIMP, SCRG1, SCUBE3, SEM1, SEMA3C, SEMA7A,
SERPINE1, SERPINF1, SERPINH1, SERPINI2, SFRP2, SFRP4, SFRP5, SFXN2, SGO1, SGO2, SH3BGRL3, SH3BP4, SH3KBP1, SH3PXD2B, SH3RF2, SH3RF3, SHANK2, SHCBP1, SHISA9, SIGLEC10, SIGLEC11, SIGLEC14, SIGLEC16, SIGLEC5, SIRPA,
SIX1, SLA, SLAMF7, SLC14A1, SLC16A1, SLC17A9, SLC19A1, SLC1A5, SLC22A3, SLC24A3, SLC2A14, SLC2A3, SLC37A2, SLC38A1, SLC38A3, SLC38A5, SLC39A5, SLC7A7, SLCO2A1, SLFN11, SLFN12, SLFN12L, SLFN13, SLIT2, SMAGP,
SMC2, SMC4, SMTN, SMURF2, SMYD3, SNAI2, SNRPE, SNTB1, SNTG2, SOX11, SOX18, SPARC, SPC24, SPC25, SPDL1, SPHKAP, SPI1, SPINK4, SPN, SPOCD1, SPON1, SPTSSB, SRGN, SRPX2, SSB,
ST6GAL2, ST8SIA1, STAB1, STAC, STC2, STIL, STK17B, STK38L, STMN1, STXBP6, SULF1, SVEP1, SYDE1, SYNPO, SYNPO2, SYT15, SYT15B, SYT16, TACC3, TAGLN, TAS2R19, TAS2R20, TAS2R30, TAS2R31, TAS2R33,
TAS2R36, TAS2R43, TAS2R45, TAS2R46, TAS2R50, TASL, TBX18, TBX2, TBX3, TCF19, TCF21, TCF24, TCF7L1, TEAD2, TEK, TFEC, TGFB1I1, TGFB2, TGFB3, TGFBI, TGFBR1, THBS1, THBS2, THBS4, THY1,
TICRR, TIE1, TIMP3, TK1, TLL1, TLR4, TLR7, TLR8, TMEM119, TMEM139, TMEM200B, TMEM204, TMEM236, TMEM26, TMEM273, TMEM47, TMEM98, TMSB10, TNFRSF1B, TNS1, TOP2A, TP63, TPD52L1, TPM1, TPM2,
TPM4, TPX2, TRAF5, TRAM2, TRIM46, TRIM50, TRIP13, TROAP, TRPV2, TTK, TUBB, TVP23A, TWIST2, TYROBP, UACA, UBASH3B, UBE2C, UHRF1, UPB1, UST, UTP14A, UTP14C, VANGL1, VASH2, VCAN,
VCL, VEGFC, VGLL3, VIL1, VIM, VSIG4, VSTM2A, VSTM4, VWF, WAS, WDFY4, WIPF1, WNT2B, WNT5A, WNT5B, WTIP, WWC2, WWTR1, XYLT1, YAP1, ZCCHC24, ZEB2, ZFHX4, ZFPM2, ZGRF1,
ZNF366, ZNF469, ZNF521, ZNF704, ZNF880, ZPLD1, ZWINT, ZYX

Study: PMC9213768
